Organism: Mus musculus
Source: DIANA-TarBase v9

Targets supported by HITS-CLIP (1):
Erg28

microRNA: mmu-miR-7042-3p
